# PE(18:4(6Z,9Z,12Z,15Z)/22:5(7Z,10Z,13Z,16Z,19Z))

Organism: Homo sapiens
Source: Harmonizome dataset HMDB Metabolites of Enzymes
Set type: metabolite
Association: protein-metabolite associations by manual literature curation
Measurement: association by literature curation

Genes (42):
ATP8B2, ATP10A, PEBP4, ABHD4, ATP8B4, PLA2G6, PLD2, PLA2G2D, ATP10B, PLA2G4B, PLTP, ATP9A, PLSCR2, PLSCR3, PLD4, PLD3, ATP11A, PLA2G2E, ATP8B3, PLA2G4A, ATP11B, PEBP1, PLD1, PLSCR5, ATP8A2,
PEMT, PLA2G2F, ATP8A1, NAPEPLD, ATP8B1, PLA2G10, PLSCR1, PLA2G1B, ATP10D, SELENOI, PLA2G12B, PLA2G5, PLA2G3, PLSCR4, PISD, CEPT1, ATP11C

Link: http://www.hmdb.ca/metabolites/HMDB09209
